Relations of Homo sapiens ADAM1A in curated interaction databases, through Pathway Commons

ADAM1A interacts with CLGN (BioGRID) [PMID 11784061].